# atrial septum secundum morphogenesis

Organism: Gallus gallus
Source: Gene Ontology annotations
Aspect: biological process
Evidence codes: IEA electronic annotation

The process in which anatomical structure of an atrial septum secundum is generated and organized.

Genes annotated directly (1):
- GATA4 (GATA binding protein 4): involved in, IEA

Identifier: GO:0003290
Parent terms: is a atrial septum morphogenesis; part of septum secundum development
